# voltage-gated sodium channel activity involved in Purkinje myocyte action potential

Organism: Mus musculus
Source: Gene Ontology annotations
Aspect: molecular function
Evidence codes: IEA electronic annotation; ISO sequence orthology

Enables the transmembrane transfer of a sodium ion by a voltage-gated channel through the plasma membrane of a Purkinje myocyte contributing to the depolarization phase of an action potential. A voltage-gated channel is a channel whose open state is dependent on the voltage across the membrane in which it is embedded.

Genes annotated directly (1):
- Scn5a (sodium channel, voltage-gated, type V, alpha): enables, IEA; ISO

Identifier: GO:0086062
Parent terms: is a voltage-gated sodium channel activity involved in cardiac muscle cell action potential
